# excitatory postsynaptic potential

Organism: Rattus norvegicus
Source: Gene Ontology annotations
Aspect: biological process
Evidence codes: IBA biological aspect of ancestor; IDA direct assay; IEA electronic annotation; IMP mutant phenotype; ISO sequence orthology; ISS sequence or structural similarity

A process that leads to a temporary increase in postsynaptic potential due to the flow of positively charged ions into the postsynaptic cell. The flow of ions that causes an EPSP is an excitatory postsynaptic current (EPSC) and makes it easier for the neuron to fire an action potential.

Genes annotated directly (19):
- Adora1 (adenosine A1 receptor): acts upstream of or within, ISO | involved in, IMP PMID:19942300
- Grin2b (glutamate ionotropic receptor NMDA type subunit 2B): acts upstream of or within, ISO | involved in, IBA; IEA
- Lrrk2 (leucine-rich repeat kinase 2): involved in, ISS (occurs in striatum neuron); IEA; ISO
- Grin2d (glutamate ionotropic receptor NMDA type subunit 2D): involved in, IBA
- Adrb2 (adrenoceptor beta 2): involved in, IMP PMID:17175110
- Ppp1r9a (protein phosphatase 1, regulatory subunit 9A): involved in, IMP PMID:15473970
- Grin2a (glutamate ionotropic receptor NMDA type subunit 2A): acts upstream of or within, ISO | involved in, IMP PMID:20164351; IBA; IEA
- Npas4 (neuronal PAS domain protein 4): involved in, ISS; IEA; ISO
- Npff (neuropeptide FF-amide peptide precursor): involved in, IDA PMID:10938301; IBA
- Slc29a1 (solute carrier family 29 member 1): involved in, IMP PMID:12611914
- Gabrb3 (gamma-aminobutyric acid type A receptor subunit beta 3): acts upstream of or within, ISO | acts upstream of or within positive effect, ISO
- Rab3gap1 (RAB3 GTPase activating protein catalytic subunit 1): involved in, ISS (occurs in CA3 field of hippocampus); ISO
- Nlgn3 (neuroligin 3): involved in, ISS; ISO
- Grin2c (glutamate ionotropic receptor NMDA type subunit 2C): acts upstream of or within, ISO | involved in, IBA
- Bdnf (brain-derived neurotrophic factor): involved in, IMP PMID:17192436
- Mef2c (myocyte enhancer factor 2C): involved in, ISS; ISS (occurs in dentate gyrus of hippocampal formation); ISO
- Hcrt (hypocretin neuropeptide precursor): involved in, IDA PMID:16247802
- Adora2a (adenosine A2a receptor): involved in, IDA PMID:16644907
- Oprm1 (opioid receptor, mu 1): involved in, IDA PMID:18065149

Genes annotated directly: involved in, ISO (4):
Chrna7, Cntnap2, Met, Mpp2

Genes annotated directly: involved in, IEA (28):
- Chrna1 (cholinergic receptor nicotinic alpha 1 subunit)
- Chrna10 (cholinergic receptor nicotinic alpha 10 subunit)
- Chrna2 (cholinergic receptor nicotinic alpha 2 subunit)
- Chrna4 (cholinergic receptor nicotinic alpha 4 subunit)
- Chrna5 (cholinergic receptor nicotinic alpha 5 subunit)
- Chrna6 (cholinergic receptor nicotinic alpha 6 subunit)
- Chrna9 (cholinergic receptor nicotinic alpha 9 subunit)
- Chrnb1 (cholinergic receptor nicotinic beta 1 subunit)
- Chrnb2 (cholinergic receptor nicotinic beta 2 subunit)
- Chrnb3 (cholinergic receptor nicotinic beta 3 subunit)
- Chrnb4 (cholinergic receptor nicotinic beta 4 subunit)
- Chrnd (cholinergic receptor nicotinic delta subunit)
- Chrne (cholinergic receptor nicotinic epsilon subunit)
- Chrng (cholinergic receptor nicotinic gamma subunit)
- Glra1 (glycine receptor, alpha 1)
- Glra2 (glycine receptor, alpha 2)
- Glra3 (glycine receptor, alpha 3)
- Glra4 (glycine receptor alpha 4)
- Glrb (glycine receptor, beta)
- Gria2 (glutamate ionotropic receptor AMPA type subunit 2)
- P2rx1 (purinergic receptor P2X 1)
- P2rx2 (purinergic receptor P2X 2)
- P2rx3 (purinergic receptor P2X 3)
- P2rx5 (purinergic receptor P2X 5)
- P2rx6 (purinergic receptor P2X 6)
- P2rx7 (purinergic receptor P2X 7)
- Slc1a7 (solute carrier family 1 member 7)
- Trpv1 (transient receptor potential cation channel, subfamily V, member 1)

Genes annotated directly: acts upstream of or within, ISO (17):
- Atxn1 (ataxin 1)
- Cdk5 (cyclin-dependent kinase 5)
- Chrna3 (cholinergic receptor nicotinic alpha 3 subunit)
- Ckap5 (cytoskeleton associated protein 5)
- Dgki (diacylglycerol kinase, iota)
- Ghrl (ghrelin and obestatin prepropeptide)
- Grid2 (glutamate ionotropic receptor delta type subunit 2)
- Grik1 (glutamate ionotropic receptor kainate type subunit 1)
- Grik2 (glutamate ionotropic receptor kainate type subunit 2)
- Grik5 (glutamate ionotropic receptor kainate type subunit 5)
- Grin1 (glutamate ionotropic receptor NMDA type subunit 1)
- Mecp2 (methyl CpG binding protein 2)
- P2rx4 (purinergic receptor P2X 4)
- Ppp3ca (protein phosphatase 3 catalytic subunit alpha)
- Sez6 (seizure related 6 homolog)
- Slc17a7 (solute carrier family 17 member 7)
- Snca (synuclein alpha)

Shown not to apply (1):
- Grin2d : acts upstream of or within, ISO

Complexes and other annotated entities (12):
- NMDA receptor complex, GluN1-GluN2C: involved in, IEA
- Neuronal nicotinic acetylcholine receptor complex, alpha7-beta2: involved in, IEA
- NMDA receptor complex, GluN1-GluN2D: involved in, IEA
- Neuronal nicotinic acetylcholine receptor complex, alpha7: involved in, IEA
- Neuronal nicotinic acetylcholine receptor complex, alpha9-alpha10: involved in, IEA
- NMDA receptor complex, GluN1-GluN2A: involved in, IEA
- NMDA receptor complex, GluN1-GluN2B: involved in, IEA
- Neuronal nicotinic acetylcholine receptor complex, alpha3-beta4: involved in, IEA
- Muscle-type nicotinic acetylcholine receptor complex, alpha1-beta1-delta-gamma: involved in, IEA
- Neuronal nicotinic acetylcholine receptor complex, alpha9: involved in, IEA
- NMDA receptor complex, GluN1-GluN2A-GluN2B: involved in, IEA
- Neuronal nicotinic acetylcholine receptor complex, alpha3-alpha6-beta2-beta3: involved in, IEA

Further genes annotated to more specific terms (2):
- Begain (brain-enriched guanylate kinase-associated)
- Fmr1 (fragile X messenger ribonucleoprotein 1)

Identifier: GO:0060079
Synonyms: regulation of excitatory post-synaptic membrane potential
Parent terms: is a regulation of postsynaptic membrane potential; part of chemical synaptic transmission, postsynaptic
Child terms with annotated genes: evoked excitatory postsynaptic potential (2)
